GO term: beta-adrenergic receptor activity
Species: Canis lupus familiaris
Database: Gene Ontology annotations
Description: Combining with epinephrine or norepinephrine to initiate a change in cell activity via activation of a G protein, with pharmacological characteristics of beta-adrenergic receptors; the activity involves transmitting the signal to the Gs alpha subunit of a heterotrimeric G protein.
Identifier: GO:0004939
Synonyms: beta adrenoceptor
Parent terms: is a adrenergic receptor activity
Child terms with annotated genes: beta1-adrenergic receptor activity (1); beta2-adrenergic receptor activity (2); beta3-adrenergic receptor activity (1)
Aspect: molecular function
Evidence codes: IEA electronic annotation; ISS sequence or structural similarity

Genes annotated directly (2):
- ADRB3 (adrenoceptor beta 3): enables, IEA; ISS
- ADRB2 (adrenoceptor beta 2): enables, IEA

Further genes annotated to more specific terms (2):
- ADRB1 (adrenoceptor beta 1)
- GPR88 (G protein-coupled receptor 88)
